# Brittle bone syndrome lethal type

Organism: Homo sapiens
Source: Enrichr library Rare Diseases AutoRIF ARCHS4 Predictions
Set type: genes associated with a disease
Resource: https://amp.pharm.mssm.edu/geneshot/

Genes (200):
ABL1, ACTN1, ADAM9, ADAMTS2, ADGRA2, AFAP1, ANGPTL2, ARHGEF17, ATRN, BCAR1, BGN, BMP1, BOK, C11orf24, C1R, C1S, CALD1, CALR, CALU, CAVIN1, CCDC80, CCN1, CCN2, CD151, CD248,
CDC42BPB, CDC42EP1, CDH11, CHPF, CHPF2, CKAP4, CLIC4, CLMP, CNOT12, COL12A1, COL16A1, COL18A1, COL1A1, COL1A2, COL3A1, COL4A2, COL5A1, COL5A2, COL6A1, COL6A2, COL6A3, COPZ2, CREB3L1, CRIM1, CTHRC1,
CTNNA1, CYB5R3, DAG1, DDR2, DKK3, EFEMP2, EHD2, EMILIN1, EPAS1, EVC, EXT1, EXT2, FAM114A1, FBLN1, FBLN2, FBLN5, FBN1, FERMT2, FKBP10, FKBP9, FN1, FRMD6, FSTL1, GALNT2, GANAB,
GAS6, GNG12, GPC1, GPX8, GREM1, HDLBP, HEG1, HTRA1, IGFBP4, IGFBP6, IGFBP7, ISLR, ITGA11, ITGB1, ITGB5, ITGBL1, JCAD, KANK2, KDELR2, KDELR3, KIRREL1, LAMA4, LAMB1, LAMB2, LAMC1,
LASP1, LGALS1, LIMA1, LMNA, LOX, LOXL1, LOXL2, LRP1, LTBP1, LTBP2, MARVELD1, MFGE8, MMP14, MMP2, MRC2, MRGPRF, MXRA7, MXRA8, MYL9, MYO1B, MYO1C, MYOF, NDST1, NFE2L1, NIBAN2,
NID1, NID2, NOMO1, NOMO2, NT5E, NTN4, NUCB1, OAF, OSMR, P3H3, P4HB, PAMR1, PARVA, PCDHGB5, PCOLCE, PDGFRB, PDIA3, PDIA4, PDIA6, PDLIM7, PLOD1, PLOD2, PLOD3, POFUT2, PRRX1,
PRRX2, PTK7, PTTG1IP, PVR, PXDC1, PXDN, RAB11FIP5, RCN3, RECK, RHOC, RRAS, RRBP1, SCARA3, SCARF2, SDF4, SEC23A, SEC61A1, SERPINH1, SH3BP4, SH3PXD2A, SHC1, SLC12A4, SLC39A13, SLC39A14, SLC39A7,
SNX33, SPARC, SSC5D, STC2, SURF4, SYDE1, TAGLN, TAX1BP3, TEAD3, TGFB1I1, TGFBI, THBS2, TIMP2, TMED9, TMEM214, TNFRSF12A, TPM4, TRAM2, TSPAN9, TUBB6, TWIST2, VASN, VEGFC, WNT5B, YAP1
